Organism: Candida tropicalis MYA-3404
Source: Gene Ontology annotations
Aspect: cellular component
Evidence codes: IEA electronic annotation

Genes annotated directly (3):
- SPA2 (Spa2p): part of, IEA
- BUD6 (Bud6p): part of, IEA
- CDC42 (Rho family GTPase): part of, IEA

GO term: hyphal tip polarisome
Protein complex that has a role in determining cell polarity, found at the tip of a growing fungal hypha.
Identifier: GO:0031562
Parent terms: is a polarisome; part of hyphal tip
